# FBXL4

Organism: Homo sapiens
Source: miEAA, miRTarBase mature

microRNAs (11):
- hsa-miR-6855-3p
- hsa-miR-218-5p
- hsa-miR-6857-3p
- hsa-miR-5189-3p
- hsa-miR-4474-5p
- hsa-miR-4439
- hsa-miR-573
- hsa-miR-3136-5p
- hsa-miR-4795-5p
- hsa-miR-3616-5p
- hsa-miR-4513
